Gene set: decidua platenta scRNAseq PE&Normal diffgene RLset
Species: Homo sapiens
Database: Enrichr library Enrichr Users Contributed Lists 2020
Set type: gene lists contributed by users
Resource: https://maayanlab.cloud/Enrichr

Genes (86):
- LILRA2 (leukocyte immunoglobulin like receptor A2)
- LRPAP1 (LDL receptor related protein associated protein 1)
- CD46 (CD46 molecule)
- RPSA (ribosomal protein SA)
- CD44 (CD44 molecule (IN blood group))
- PLAUR (plasminogen activator, urokinase receptor)
- COL6A2 (collagen type VI alpha 2 chain)
- ITGB2 (integrin subunit beta 2)
- EFEMP1 (EGF-like fibulin extracellular matrix protein 1)
- GH1 (growth hormone 1)
- LAMB2 (laminin subunit beta 2)
- TFRC (transferrin receptor)
- LILRA1 (leukocyte immunoglobulin like receptor A1)
- ITGA6 (integrin subunit alpha 6)
- ITGAV (integrin subunit alpha V)
- CALM1 (calmodulin 1)
- MFGE8 (milk fat globule EGF and factor V/VIII domain containing)
- ITGB4 (integrin subunit beta 4)
- ADAM12 (ADAM metallopeptidase domain 12)
- LRP1 (LDL receptor related protein 1)
- B2M (beta-2-microglobulin)
- CDH1 (cadherin 1)
- COL4A1 (collagen type IV alpha 1 chain)
- CAV1 (caveolin 1)
- IL1B (interleukin 1 beta)
- EBI3 (Epstein-Barr virus induced 3)
- IGF2 (insulin like growth factor 2)
- APP (amyloid beta precursor protein)
- IGF1 (insulin like growth factor 1)
- GH2 (growth hormone 2)
- CANX (calnexin)
- LILRA6 (leukocyte immunoglobulin like receptor A6)
- DCN (decorin)
- APOE (apolipoprotein E)
- CSHL1 (chorionic somatomammotropin hormone like 1)
- CD3G (CD3 gamma subunit of T-cell receptor complex)
- CD14 (CD14 molecule)
- PDGFRB (platelet derived growth factor receptor beta)
- GNAI2 (G protein subunit alpha i2)
- C1QB (complement C1q B chain)
- LGALS3BP (galectin 3 binding protein)
- F8 (coagulation factor VIII)
- LAMB1 (laminin subunit beta 1)
- LILRB5 (leukocyte immunoglobulin like receptor B5)
- LAMA4 (laminin subunit alpha 4)
- APLP2 (amyloid beta precursor like protein 2)
- CALM2 (calmodulin 2)
- C3 (complement C3)
- PRLR (prolactin receptor)
- ARF1 (ARF GTPase 1)
- HSP90B2P (heat shock protein 90 beta family member 2, pseudogene)
- EGFR (epidermal growth factor receptor)
- COL1A1 (collagen type I alpha 1 chain)
- IL1R1 (interleukin 1 receptor type 1)
- A2M (alpha-2-macroglobulin)
- FN1 (fibronectin 1)
- HSP90B1 (heat shock protein 90 beta family member 1)
- LILRA4 (leukocyte immunoglobulin like receptor A4)
- LAMC1 (laminin subunit gamma 1)
- INSR (insulin receptor)
- COL6A3 (collagen type VI alpha 3 chain)
- CSH1 (chorionic somatomammotropin hormone 1)
- IL6ST (interleukin 6 cytokine family signal transducer)
- PTPRF (protein tyrosine phosphatase receptor type F)
- LILRA3 (leukocyte immunoglobulin like receptor A3)
- HSP90AA1 (heat shock protein 90 alpha family class A member 1)
- ITGB1 (integrin subunit beta 1)
- COL3A1 (collagen type III alpha 1 chain)
- HSP90AA4P (heat shock protein 90 alpha family class A member 4, pseudogene)
- RPSA2 (ribosomal protein SA 2)
- CSH2 (chorionic somatomammotropin hormone 2)
- IL1R2 (interleukin 1 receptor type 2)
- COL1A2 (collagen type I alpha 2 chain)
- FBN1 (fibrillin 1)
- LILRB2 (leukocyte immunoglobulin like receptor B2)
- FBLN1 (fibulin 1)
- CD74 (CD74 molecule)
- C5AR1 (complement C5a receptor 1)
- LILRB1 (leukocyte immunoglobulin like receptor B1)
- CALR (calreticulin)
- ANXA1 (annexin A1)
- F2R (coagulation factor II thrombin receptor)
- HSPG2 (heparan sulfate proteoglycan 2)
- CD81 (CD81 molecule)
- ITGA5 (integrin subunit alpha 5)
- MDK (midkine)
